GO term: double-strand break repair via single-strand annealing
Species: Sus scrofa
Database: Gene Ontology annotations
Description: Repair of a DSB made between two repeated sequences oriented in the same direction occurs primarily by the single strand annealing pathway. The ends of the break are processed by a 5' to 3' exonuclease, exposing complementary single-strand regions of the direct repeats that can anneal, resulting in a deletion of the unique DNA between the direct repeats.
Identifier: GO:0045002
Parent terms: is a double-strand break repair
Child terms with annotated genes: DNA double-strand break processing involved in repair via single-strand annealing (5)
Aspect: biological process
Evidence codes: IEA electronic annotation

Genes annotated directly (1):
- RAD52 (RAD52 homolog, DNA repair protein): involved in, IEA

Further genes annotated to more specific terms (4):
HELQ, RBBP8, RNF138, SLX4
